# CS

Organism: Homo sapiens
Source: miEAA, NPInter mature

microRNAs (139):
hsa-miR-103b, hsa-miR-10a-3p, hsa-miR-10b-3p, hsa-miR-1197, hsa-miR-1200, hsa-miR-122-3p, hsa-miR-1226-3p, hsa-miR-1247-5p, hsa-miR-125a-3p, hsa-miR-1264, hsa-miR-1267, hsa-miR-1284, hsa-miR-1289, hsa-miR-129-2-3p, hsa-miR-1302, hsa-miR-130a-3p, hsa-miR-136-3p, hsa-miR-148a-3p, hsa-miR-148b-3p, hsa-miR-152-3p, hsa-miR-154-3p, hsa-miR-15a-3p, hsa-miR-15b-3p, hsa-miR-16-1-3p, hsa-miR-1827,
hsa-miR-183-3p, hsa-miR-1909-3p, hsa-miR-1915-3p, hsa-miR-193a-3p, hsa-miR-193b-3p, hsa-miR-195-3p, hsa-miR-198, hsa-miR-19a-3p, hsa-miR-19b-1-5p, hsa-miR-19b-2-5p, hsa-miR-200a-3p, hsa-miR-200b-3p, hsa-miR-2054, hsa-miR-20a-3p, hsa-miR-21-3p, hsa-miR-2115-3p, hsa-miR-214-3p, hsa-miR-219a-1-3p, hsa-miR-23a-3p, hsa-miR-23b-3p, hsa-miR-28-3p, hsa-miR-299-3p, hsa-miR-29a-3p, hsa-miR-29b-2-5p, hsa-miR-29c-3p,
hsa-miR-302a-3p, hsa-miR-3065-3p, hsa-miR-30b-3p, hsa-miR-3116, hsa-miR-3125, hsa-miR-3130-3p, hsa-miR-3143, hsa-miR-3147, hsa-miR-3163, hsa-miR-3170, hsa-miR-3180-3p, hsa-miR-3192-5p, hsa-miR-3199, hsa-miR-32-3p, hsa-miR-320a-3p, hsa-miR-320b, hsa-miR-320c, hsa-miR-320d, hsa-miR-323b-3p, hsa-miR-324-3p, hsa-miR-325, hsa-miR-335-3p, hsa-miR-33a-3p, hsa-miR-33b-3p, hsa-miR-361-3p,
hsa-miR-362-3p, hsa-miR-370-3p, hsa-miR-371a-3p, hsa-miR-373-3p, hsa-miR-374b-3p, hsa-miR-378c, hsa-miR-421, hsa-miR-424-3p, hsa-miR-4254, hsa-miR-4286, hsa-miR-4302, hsa-miR-4303, hsa-miR-4313, hsa-miR-4314, hsa-miR-4320, hsa-miR-4330, hsa-miR-4458, hsa-miR-4500, hsa-miR-450b-3p, hsa-miR-490-3p, hsa-miR-493-3p, hsa-miR-494-3p, hsa-miR-497-3p, hsa-miR-500a-3p, hsa-miR-501-3p,
hsa-miR-507, hsa-miR-515-3p, hsa-miR-516a-3p, hsa-miR-516b-3p, hsa-miR-519e-3p, hsa-miR-541-3p, hsa-miR-543, hsa-miR-544b, hsa-miR-548d-3p, hsa-miR-548l, hsa-miR-548n, hsa-miR-548s, hsa-miR-548x-3p, hsa-miR-550a-5p, hsa-miR-552-3p, hsa-miR-557, hsa-miR-570-3p, hsa-miR-574-3p, hsa-miR-582-3p, hsa-miR-586, hsa-miR-589-3p, hsa-miR-590-3p, hsa-miR-595, hsa-miR-612, hsa-miR-615-3p,
hsa-miR-616-3p, hsa-miR-619-3p, hsa-miR-621, hsa-miR-629-3p, hsa-miR-635, hsa-miR-643, hsa-miR-648, hsa-miR-761, hsa-miR-765, hsa-miR-767-3p, hsa-miR-924, hsa-miR-935, hsa-miR-940, hsa-miR-944
